Gene list: GOMF_PHOSPHATIDYLCHOLINE_INTRAMEMBRANE_CARRIER_ACTIVITY
Species: Mus musculus
Database: MSigDB 2026.2.Mm, GO molecular function
Description: phosphatidylcholine intramembrane carrier activity
Exact source: GO:0008525

Members (17):
- Pctp (phosphatidylcholine transfer protein)
- Abcb4 (ATP-binding cassette, sub-family B member 4)
- Pitpna (phosphatidylinositol transfer protein, alpha)
- Abcb1b (ATP-binding cassette, sub-family B member 1B)
- Atp8b1 (ATPase, class I, type 8B, member 1)
- Atp8b5 (ATPase, class I, type 8B, member 5)
- Atp10a (ATPase, class V, type 10A)
- Abcg1 (ATP binding cassette subfamily G member 1)
- Pitpnb (phosphatidylinositol transfer protein, beta)
- Abcb1a (ATP-binding cassette, sub-family B member 1A)
- Abca1 (ATP-binding cassette, sub-family A member 1)
- Pitpnm1 (phosphatidylinositol transfer protein, membrane-associated 1)
- Pitpnm2 (phosphatidylinositol transfer protein, membrane-associated 2)
- Atp8b2 (ATPase, class I, type 8B, member 2)
- Abca7 (ATP-binding cassette, sub-family A member 7)
- Atp10b (ATPase, class V, type 10B)
- Abca3 (ATP-binding cassette, sub-family A member 3)
